combined oxidative phosphorylation deficiency 37
Mus musculus, Alliance of Genome Resources disease annotations

A combined oxidative phosphorylation deficiency characterized by hypotonia, failure to thrive, liver disfunction, and neurodegeneration that has material basis in homozygous or compound heterozygous mutation in MICOS13 on chromosome 19p13.3.

Identifier: DOID:0111499
Synonyms: COXPD37; MICOS13-RELATED CONDITION; MITOCHONDRIAL HEPATO-ENCEPHALOPATHY
Parent terms: is a autosomal recessive disease; is a combined oxidative phosphorylation deficiency
Evidence codes: IEA electronic annotation

Associated genes (1):
- Micos13 (mitochondrial contact site and cristae organizing system subunit 13): implicated via orthology, IEA based on MICOS13 (Hsa)
